Set: SK-MES-1
Species: Homo sapiens
Database: Harmonizome dataset GDSC Cell Line Gene Expression Profiles
Set type: cell line
Association: gene-cell line associations by differential expression of gene across cell lines
Measurement: gene expression by microarray

High expression (1360):
SOS2, RHBDD3, FBXW10B, TSNAXIP1, ATP5ME, EIF5B, ATXN2, FLJ11292, GPR135, HNRNPA2B1, PLA2G1B, SCAND2P, VPS53, LILRB5, ADAM21, OPHN1, TRPC5, NEU3, PIGQ, RPL37, BTBD7, NEK1, ZNF37BP, FKBP6, FETUB,
HIF3A, RPL38, RHO, KIF25, ASCC2, CHRNB3, CFAP44, SSB, KMT5A, SF3B1, RSRC1, TREX2, ATRX, CCL27, VAV2, SCN10A, ZNRF4, EEF1A1, INSR, MAN2B2, GRIN2B, MAFG, CNGB3, CPAP, DLEC1,
ACTL7A, SYT12, SETD4, SMR3A, STRN, ACHE, KCNH4, KCNJ14, LUC7L3, DRD5, KCNA4, SLC22A7, MAST2, CIDEA, PCDHA3, SRD5A2, ZBTB7C, GJB4, CD209, ADAMTS6, SLC5A2, PNN, EMX1, ST7L, TPT1,
PTTG3P, BICD1, POLH, MGAT3, PGK2, CEP162, NPHP1, LENEP, KCNJ1, PRRC2C, SP100, ANKMY1, TTC22, ACAD10, PSMA4, OR2H1, ADRA2B, NOVA2, LINC00652, ZXDB, SLC25A30, FOXN2, KMT2D, COX6A2, TSHB,
POLI, GTF2A1, CCDC88A, KIFC3, SZT2, KCNJ5, GDNF, WNT8B, CD207, CAPN11, MAPK4, ADCYAP1R1, UCP1, DYNC1LI2, ART1, ELOA, PCNX2, CHRNA4, DNASE1L2, AQP6, PMS2P4, OMP, NR1I3, TLX3, PMFBP1,
KATNIP, SCD5, MT4, ZP4, ZNF528, RAVER2, PLEKHH3, CCT8L2, RPS24, VSX1, PRDM11, ADGRD2, MEFV, GK2, ZNF75D, OR2C1, TULP1, TUBA4B, HHLA1, IFNA17, AKAP4, NEURL1, HUWE1, TAS2R1, CHRNE,
FBRS, SLC22A14, RFX1, ANKRD36B, HOXB1, ZNF205, SMG7-AS1, MTMR8, SLC13A2, ZNF701, HEYL, SPAG8, FNDC8, PTH, OPN1SW, BTRC, PIN4, PILRB, OR3A2, PHYHIP, SIRT3, PDE7B, MED31, HTR1A, CYP7A1,
CFHR5, ZNF407, LOC440792, IKZF4, PWWP2A, BMPER, IFNA21, HECW1, OPRPN, GPR85, KRTAP5-9, MTRF1L, AMELY, CTRC, NMBR, DELEC1, OR7E24, KRT38, CHRM5, RNF126P1, MOGAT2, ADAM7, ARHGEF1, HIGD1B, SFSWAP,
BCL2L10, SAP30L, LOC647070, OR1G1, REM1, FHIP2B, CNTF, PCDHGA10, PDE12, ADAM20, PDX1, NT5C, TM6SF2, RPL36AL, MYOZ1, TAS2R13, MTMR7, GRM7, FGF23, OPRM1, CETN1, GDF2, KIAA1217, MATN1, IL19,
ALOX12P2, MAPK8, RBBP9, IL1RAPL2, LHX1, CYP2R1, AGFG1, IFT54, KCNE2, DRC11, BTC, H1-6, LRAT, RHBDF2, DUS2, NACA2, GUCY1B2, SLC66A3, COL7A1, MED25, HAB1, HYI, PRKACG, GPR75, DIAPH2-AS1,
ACTL7B, ARHGEF15, RAB3IL1, RPGRIP1, POLG2, EPB41, NPHS1, PHF24, ANKRD11, APOA4, UCP3, MSI1, LOC399491, ZNF81, OR12D2, TUBB1, KTN1, RBP3, DNAH2, ITIH1, RNASEL, EPB42, ANGPT4, AMELX, RPS12,
ZNF286A, AADAC, ZNF354A, RPL39, NAG18, IL17A, RNF216, NDUFB3, OR7A17, SON, PNLIP, GJA8, TSKS, PAX1, RASAL2, IL4, TUBA8, DNAH7, NAT8B, CYP3A43, DHRS12, MASP2, MOG, CASKIN2, CASP10,
SCNN1D, RASSF4, ADRA1A, DGKE, PICK1, DDX56, CABP2, GYPE, GSTA3, ATL2, DDX5, ROCK1, TMSB10, TLL1, CHIA, GCNT4, DPF3, TTTY2, MICALL2, ZNF197, HSP90AA1, FPR2, SCN2B, APOOL, FBXW12,
ZNF208, OCM, YBX1, CCDC40, TTTY1, ADAM29, NPFF, SLC11A1, ALDOB, LILRA5, CACNA1S, EDDM3A, BMP15, DKKL1, AAK1, SLC22A11, TLX1, TRHR, CDK11B, RPL23A, MST1, WDR19, PCDHB1, GRM4, KLRB1,
SLC10A1, DSCR4, DOT1L, KIAA0894, ABCB11, HCN4, ATP5PD, SPAG11B, COQ3, SCNN1G, RPL22, KCNA10, GTF2F2, ZNF12, COG4, MYF5, TP53AIP1, CA5B, IQCC, ELP6, RPL9, ITFG2, PARP6, CRYZL1, RPL30,
GDF9, GCGR, ALMS1, CYP17A1, HESX1, RPL41, RPL10, MUC8, GUCY2F, LSM5, DGKG, NUDT7, HAO2, SRRM2, PIK3R2, NR5A1, NPY4R, CDK5RAP3, FLJ13224, PRPF6, PLG, PPP4R4, PDCD5, RAB11B, KCNC2,
CLCN2, FIP1L1, MEGF8, TNFSF18, KHDRBS2, TPR, SPANXC, H2AC4, GP5, DNAH3, NEUROD4, EHBP1, GZMK, DDX18, REG3A, SIRT7, ONECUT1, ST8SIA2, EIF5, MMP25, PRDM8, EEA1, F2RL2, PDE6C, CROCC,
OR1A2, SLC25A42, SYNCRIP, F13B, KCNJ10, BTNL3, ELOA2, MYH8, THRB, PAFAH2, CEP104, SREK1IP1, TAFAZZIN, HTR5A, PPIG, RECK, KDM5C, TBX6, CEP43, MINDY2, DYRK1B, KCNIP4, ADPRH, CDC14A, CASP5,
TFDP3, CSNK1G1, GLP1R, SLC22A1, STATH, GNRH2, OR52A1, WNT16, CYP3A4, GP2, SLC12A9, SRSF7, FAM50A, CPA1, HRH4, RPS27, SPP2, LDHAL6B, SLC5A7, RGR, MGC2889, CLCN1, IKBKG, HSPD1, SPRR2C,
PIN1P1, UMOD, UBXN4, HTR1F, PON1, APCS, INPP5E, MYOZ3, THOC2, ZFR2, DCLRE1C, HOXB3, ABCC9, SIGLEC8, WDR73, RABEP2, DRD2, HCRT, MED7, HMX1, LONRF3, CCDC33, GPATCH2, DCC, SLC9A5,
BTN1A1, SEMG2, AFDN, CAPN5, TUT1, ZBTB40, CCL16, BBS9, GRIK4, APOC4, IL12RB1, PARP3, SLC4A10, RGSL1, JPH3, COQ8B, LGALS13, RPL31, ADH1B, ATXN8OS, ERICH1, PCDH11X, RPS18, G6PC2, SAP30BP,
SLC6A11, CSN3, SPACA1, SETD6, KEL, RPL14, PDE6H, SEMA7A, PTCH2, IQCK, CYP2A6, MYH7B, TAT, IL5RA, TONSL, CSHL1, DES, MYO7B, NPHS2, INSL5, SPATA7, HIPK3, DTX3, HERC3, KLF1,
DAPK2, ZNF669, KRT8P12, MAPK11, DMC1, DGCR5, SSX5, ZNF10, CDKL1, MYO7A, CRHR1, PCDHB17P, MYO15A, RPS4X, DDX24, TRIM10, ZNF268, CYLC1, PTENP1, FXR1, COLQ, ODAD2, TACR1, MTRF1, OR3A1,
PYY2, TADA2A, KRT24, HHCM, CSH2, CD101, DNASE1L1, CAPN2, ACRV1, PARD6B, BARX2, KLK13, OR3A3, TLR6, RPL5, SGCA, TBX4, CACNG5, AGAP4, HEMK2, DRD4, SHOX, JAK3, ZNF419, NTN3,
RFPL1, CHAD, DNAI2, STAT2, MYL10, C6, BRCC3, GNL2, PTMA, S100G, RPL4, ZRSR2P1, OTOF, PCDHGC3, CRTAM, KLF12, IL21, CHST11, TGM4, OXT, CCL11, CMKLR1, MAP9, CPNE6, RNF122,
SNTG2, GRM1, MKRN3, GGA3, DSPP, USP32, TBX19, SLC6A13, PBOV1, CNGA1, CCL19, PKD2L2, IFNA8, RRP1, KCNIP1, BMX, MRPL20, PLA2G4B, AKAP13, GP1BB, ATXN3, RPL32, RPS17, NDUFS4, FPR3,
FBXW4P1, SFRP5, LPAR3, GPATCH3, PCDH12, AFF3, CXCR2, SEC62, GPR3, MTF1, OPRL1, ZNF665, PAX4, TAF1, SKIC2, CD163, DBF4B, NXF1, AVPR1A, SLC28A1, KRT31, CUZD1, SEMG1, RPS6, GPATCH4,
CYP7B1, ACSBG1, ZNF324B, PROZ, DOC2B, TAB1, CCKAR, ELL, SOX30, GRPR, PLD2, LIMK1, LINC00869, USP36, PGR, PHKG2, RBM25, TNFRSF9, CEP350, ZNF638, UGT2B4, HAS1, CRYGC, TRH, DPY19L1P1,
G6PC1, AGRP, LILRB2, BCAN, WRNIP1, GRIP2, FGF6, H2AC13, SPATA6, FOLR1, ZNF334, BHMT, MARK2, CASR, LILRA4, YJU2B, LYRM2, NTSR2, ALPK1, BBS1, ABO, PACRG, RASA2, GFAP, SMR3B,
ZNF287, NADSYN1, LONP2, RPL6, RANBP17, SCN4A, SCAF11, PTCD2, VAX2, KIAA0586, ANXA2, TUBD1, HSF4, PCDH11Y, CDC42BPA, VCPIP1, MYH15, TSPY1, LRP8, RABEP1, HAMP, SYNPO2L, ZNF343, GJD2, ZNF609,
FCER1A, ARG1, GRM8, ZMYM5, MTHFSD, NR6A1, PRDM5, PIGV, INO80B, PNPLA3, SLC35E1, NOS1, EPO, EXOSC9, EFR3B, MAN2C1, GPD1, BDH2, PRAMEF5, PMS2P2, ARL15, RSPH14, NSUN7, IBSP, SRD5A3,
BRDT, CEP83, KCNV1, SOX18, TMA7, CCL13, PREX2, TMEM94, INTS11, MTMR12, STX18, RNPEPL1, GSTM4, GABRA3, BEST2, PLA2G5, SULT1B1, MBD4, DOCK5, AMHR2, CENPT, HNF4A, PCDHA5, IGFALS, KIR2DS1,
GSTCD, ZNF385D, SLC75A1, BBS4, KIR2DS4, IFNA1, PLK3, DPP6, VENTX, RPL17, IL2, RPS6KA6, IL25, HLA-DQB2, CDKL5, TMC7, PAGE4, DRD1, GPR45, BTNL2, NACC1, TRA2A, SEC63, CDK5RAP2, BRF1,
NAP1L2, SPG7, ALX4, DRC4, GPR68, ZNF224, RPL19, PRX, LILRA1, RUFY2, PRDM16, XIAP, METTL5, CACNG3, GCM1, RNGTT, NDUFS5, MBL1P, GPR39, ASH1L, RPS3A, SARDH, PDCD6IP, WNT2, GABRG2,
ACBD4, PARD3, DNAI4, SLC30A10, CCL23, ADRA1D, SCN11A, TNFRSF4, SLC22A8, OR51E2, KLC1, CD34, RFPL2, UGT2A1, COIL, ZNF611, FBXO4, A4GNT, BMP8A, FGF3, CSF2, ZC3H7B, USP29, XRCC4, FCN2,
POLR3G, CDK10, ZMYND10, TCL6, GNRHR, CORT, GH1, ENOSF1, APC2, CDSN, IFT74, HCRTR2, MADCAM1, STX4, C5AR2, ROBO3, SLC14A2, DGCR11, HYMAI, PTPRS, CST5, FCN3, DYNC1I2, UBC, C5,
TSR1, HMGXB4, NEU2, TNFSF8, GCN1, APBA1, STX11, TIGD6, SULT1A2, ADGRL4, TAF6L, RPL7, HABP4, TXN, ZBTB17, DYNC1H1, LRTOMT, FZD8, P2RX3, MAPRE3, GCK, TTF1, BST1, IFT88, IL17RC,
AGTR2, TRAPPC10, VNN3P, EFHC1, DDX42, MS4A5, IFT140, SPATA1, CSRP3, RING1, C1QA, DOK1, RBBP6, ACTN3, NPFFR1, NCOA2, FGF21, SPOCK3, GPR6, BHMT2, SLC38A3, CFDP1, DKC1, KRT83, AP1G2,
CYP2C9, CD8B, PPIL2, EPN1, CMA1, PHC3, TRIM48, ZNF132, ARL17A, CEACAM3, FGF17, B3GALT5, NR2C1, GABRD, CSF3, LRP5L, PRND, KPNA5, TRPC3, PRMT7, UBL4A, CDH8, ATG16L1, UBN1, CLEC5A,
LTBP2, ATP8A1, FCN1, LMOD1, KLK15, CD160, LCT, DGKQ, PTGIR, CFAP70, YOD1, RAB40A, OR7A10, DPEP3, TAAR2, BAIAP3, XYLB, CYP1A2, TRPC6, PTCRA, CHML, INHA, H3C7, L3MBTL1, H3C1,
MT2A, KERA, BPHL, ATOSB, AP3D1, SRSF4, TANC2, NPBWR2, NUDT6, ZNF484, NFKBIB, SYT5, RPL12, PAX3, PDE5A, FTL, CLXN, BBC3, SLC22A6, DCSTAMP, NCR2, NLGN3, HCG26, EHBP1L1, RBM6,
SOD1, ZKSCAN8, HP1BP3, FUZ, HSPA5, ADAM8, HTT, LIAS, U2SURP, ATP6V0A2, TSPAN2, GUCY2D, HRH3, PGGT1B, NDST3, ADGRB1, UGT1A10, USP53, MUC7, MMRN2, TAS2R9, AGBL2, CTF1, MTOR, SLC4A5,
GSDMB, CALCR, TBX10, PHKA2, AGO3, RRP12, MSTN, VPS33A, AHSG, ADAMTS13, LRRC23, NUMA1, KIR2DL3, FGF8, AHSA2P, RPL23, ODF2, ERN1, FASLG, GDAP2, AGXT, FGF7, MYL4, GRIK1, CAPN15,
SLC7A9, CHD4, CTRL, POMGNT1, MT1M, SEC14L5, AIRE, MYH6, KCND3, C8A, NCAPH2, SLC7A4, ZNF613, MTERF4, CYLC2, CIDEC, TOE1, GPR88, TRIP12, SERPINA4, ZNF480, SOCS3, RNF126, HMGB3P1, IFNG,
DSCAM, CFHR4, IFNB1, NPR2, HDAC11, CEND1, NDUFA1, PRELP, FOLR3, NAPG, RECQL5, SFTPB, CYTH4, CAST, EDC4, RBL2, ATP8A2, PRB4, PUM3, INTS3, PTPRB, ECE2, TEAD1, GLRA1, ZNF24,
TPSAB1, MUC5AC, INPPL1, GPATCH8, VIPR2, PAK1IP1, SHMT1, SPPL2B, AKR1C4, POMP, ALLC, COMMD1, CACNA1E, MAP3K3, UNC93A, GCNT2, MSTO1, SIGLEC7, PFDN2, BOK, ATF6B, RBMXL2, MT1E, PSMC5, GAST,
CACNA1C, GPR132, BMP8B, IL37, OR2S2, NPM1, DVL1, SLC25A28, SMARCAL1, KIR3DL2, ZZEF1, NEUROG1, MIA2, KIR2DS3, JAK2, RALA, KCNMB3, CEACAM7, RPS29, PCDHGA3, MAP2K7, ZBTB25, DHX38, TAS2R8, RPAP1,
CUEDC1, PRPF39, CCL18, CBX5, ALB, RPL11, MPHOSPH10, SH2D3A, CPLX3, GUCA1B, RPL37A, NDOR1, COL10A1, PGAM2, NSD1, QSER1, PNMT, NAA10, PADI4, FOXC2, ALDOAP2, GBA3, SYNJ2, PRLR, ATG14,
AGGF1, DCAF1, ALOX12, LEFTY2, PMP2, RANBP2, COL8A2, H2AC17, IL13RA2, PRRG3, RIN1, CCDC71, KAT2A, MEGF6, ZNF324, NOS2, ABCA11P, SHC3, EPHB6, CRYBG2, FCGR3B, CEBPE, HYAL4, TBX21, NSD3,
GPN2, GPC5, ZNF415, SOX3, APOL5, ABCA6, SLC26A1, CLCA1, ELN, APOBEC2, GSK3A, MT3, TULP2, MTCP1, ABCD1, CIAO1, GPR63, BEAN1, SLC10A3, ATN1, IFI16, TXK, CUBN, GPR15, PPBPP2,
CADM4, RANBP10, DKFZP434C153, SNTB2, DGKI, RGS9, SEC14L3, HNRNPD, UTY, KCNK2, PIK3C2G, PPP1R3A, LOC440895, RIT2, BPTF, ECE1, DYSF, CADM3, OSBPL3, IGLJ3, RBMS3, TCHH, SARS2, IRAK3, MYO1A,
TEP1, COL16A1, TELO2, MPP1, P2RX2, SCAF4, CSN2, ARID5A, TAOK2, GABRA1, GNRH1, SLC4A1AP, NRP2, TNXB, FKBP3, ARHGEF17, ATP12A, CILP, CNN1, AGPAT3, DSG1, OR7C2, PSORS1C1, SMC3, SLC26A3,
CASP9, XRCC2, ERCC5, MAP3K1, AQP4, SLC39A2, ABCC3, MTHFS, GNB3, MLLT10, ZNF682, POMC, RGS12, TNRC6B, RGS11, ADGRG3, MPDZ, PLXDC1, PTGDR2, IL2RA, ERBB4, SULT1A3, PPFIA2, NSUN6, GFOD2,
DNAH17, OSBP2, HAP1, NUS1P3, PSKH1, STRA6, CHD5, ARVCF, LOC57399, SCGB2A2, PROC, CEP112, TRANK1, ATP2B3, HAUS2, P3H1, EDA, LAMB4, SP1, CEP290, MBL2, CAMP, BCO1, GK3, RPLP1,
PDE10A, IQSEC2, EFHC2, KLK12, HBB, GAB1, FHOD1, VEZT, CA10, KDM4A

Low expression (409):
DDX3X, PIGA, CTDSP2, FAM8A1, TTC1, FAM53C, PARG, SLC25A32, ZNF212, EEF1AKMT3, CDR2, PLAGL2, GATAD2A, TWNK, POLR3B, ZFAND3, ARID4B, RANBP9, LIN7C, SPATA2, STAU2, STARD7, ADIPOR2, KCTD9, UBE4A,
NAA30, STAU1, YTHDF3, SLC2A3P1, EEF1G, ZNF189, ANKRD40, MAPRE1, GTF2E1, PUS3, IRAK1BP1, CYTH2, TRIM26, DLAT, ARL8B, DNAJA3, YME1L1, HMGCR, UTP14C, HNRNPA0, SSR1, TASP1, MKRN2, PPM1B, LARP4,
EIPR1, EIF3J, ARNT, ARPP19, UBE2Z, AZIN1, ZFP64, TAF2, ATP2A2, TBC1D22A, MLF2, TMED2, TTLL12, TIMM17B, RCOR3, DCTN5, MDH2, MTFR1, NVL, RHOT1, YTHDF2, EIF4E, UQCRC1, IER2, ARCN1,
RAB21, POLE3, PHLPP1, TOMM70, FBXW2, CNOT6, LRRC1, HAGH, GOLPH3, YWHAB, WDR7, TGS1, SECISBP2, TYW1, CCSER2, RAB8A, USP21, RNF5, PCNP, PITPNB, ZKSCAN5, UQCRFS1, DBR1, ATP13A3, UBE3C,
DOLK, UBE2NL, PRR13, RFXANK, EIF4H, RAB33B, ZNF180, RMND5B, SCAMP1, CDIPT, WAC, NHP2, MORC3, CAPZA2, ZNF184, RCOR1, SIRT1, ARF3, YTHDF1, BAP1, TSN, SPAST, RBM22, WAPL, RPA1,
CSNK1G3, PEX13, COX8A, TCERG1, QTMAN, ATP5F1B, MRPS35, COQ8A, PPP1CC, TRMT13, LSM14A, HSPBP1, MRPS2, OXSR1, SPTLC1, TM9SF3, PUM2, ATP6V1A, ZNF408, TMEM109, VPS26A, SIK2, PPP2R2D, MSL2, UBE2D1,
TULP4, AAMP, MRPL49, CYC1, SDF2, PPP1CB, STK16, PIK3R3, ARID5B, BLCAP, LARS2, KCTD5, PSMF1, URB2, HYOU1, ARF5, TMEM135, MAPK14, POLRMT, POP7, TMEM41B, UBOX5, UBE2M, TUFM, TSNAX,
NEK4, ARHGAP17, RAD23B, FXN, CS, SLK, KLHL26, LCMT1, PTBP1, POLR3D, SLC9A6, DPY19L4, FEM1B, ORC4, OSBPL8, PTDSS1, EGLN2, SEH1L, HNRNPAB, ARHGAP19, PLEKHB2, ELK1, BAG5, COX10, ZFR,
SNX17, UBE2E1, ARF1, GNB2, GABARAP, CDK8, ERF, ARHGAP5, MTRR, HINFP, SLC25A20, ELP3, RAD54B, FARS2, SMARCA5, FOXJ3, ZKSCAN4, POLR1G, ARMC6, TRIM32, RBM14, DNM2, ZBTB39, NDC1, ISCA1,
MSMO1, CREB3, EED, CUL5, PLEKHF2, SLC25A36, CDC34, G3BP1, CANX, SUZ12, GTPBP1, ARFGEF1, SLC39A14, RNASEH1, MAX, FBL, OCEL1, ATP6V1F, SRSF6, MATR3, POLR2G, TMF1, PHF2, ZNF146, MTMR2,
ZBTB22, CASD1, API5, HIGD1A, UBAC1, WDR82, IP6K2, MPDU1, STX5, ADIPOR1, MTCH1, SEC23B, LRRC8B, ASXL2, SLC17A5, TXNRD1, DPF2, TDG, PCBP2, COG5, SLC1A7, NSF, ADAR, GLO1, STT3A,
MTCH2, FMR1, SIAH1, SLC61A1, GOLGA7, PIGZ, DCUN1D1, TBC1D31, COPZ1, PRKAR1A, DNAJC4, CLINT1, RAD51AP1, SAE1, MCOLN1, SIAH2, MRS2, TMEM147, GYS1, SHOC2, PPP2R1A, BMI1, CSNK2B, BET1, USP5,
CDKN1B, TMEM115, MICU1, PTPN9, PARP16, CCNI, CTNNBL1, HIRIP3, ALAS1, RAP2C, PPP4R3B, SEC24A, ATP6V1B2, SCD, PFDN1, APH1A, RASA1, HYAL2, SMNDC1, CAPZA1, CSTF1, CBR4, DCTPP1, G3BP2, THAP1,
SC5D, TMEM177, NDEL1, ACP1, MARF1, PRR3, SMC1A, LIG3, MMUT, MTMR6, OTUD3, MKRN1, XPC, TMED5, RABGAP1, TECR, MAU2, TOR1AIP1, PPM1G, IDI1, HMGN4, PRKD3, SNX16, HCCS, PHTF2,
RNF34, PAPOLA, RAB5A, PUM1, SEPHS2, CELF1, VPS35, MOB4, B4GALT3, EI24, TFRC, RAB5C, DDB1, LSM4, P2RX4, ZBED4, PLEKHM2, AP3S1, SLC35H1, RAB11FIP1, HLA-DMB, ANP32E, BIRC2, RAB1B, PRKX,
ABHD10, RXRB, UBE2N, MYO19, U2AF2, STX12, SIDT2, BCL10, JOSD1, SMG1, UBE2W, MFAP1, SINHCAF, TRA2B, LANCL1, E2F6, UBA2, VPS54, ZFHX2, DENND4A, LYPLA1, SNRPB, STAG1, FDFT1, PHB2,
IFT56, DNMT3B, STAG2, ZNF510, TRMU, RBM8A, PIK3C2B, FZD4, ALKBH4
